PROPANE
Homo sapiens, DSigDB

Evidence: text mining of abstracts

Genes named with it (3):
- CXCR1 (C-X-C motif chemokine receptor 1): PMID 22942766, 20128590, 22837437, 24933477, 21253636, 20187038
- SLC25A16 (solute carrier family 25 member 16): PMID 24307305, 22139160, 21904050, 25005080, 20800629
- CFB (complement factor B): PMID 24248701, 24372450, 24620594, 24061656, 24376442, 24339322
